early cellular replicative senescence
Mus musculus, Mouse Genome Informatics, Mammalian Phenotype annotations of single-gene genotypes

increase in the progression of the process in which a cell progresses from its inception to the end of its lifespan, which occurs as the cell continues cycles of growth and division

Identifier: MP:0008008
Synonyms: premature cellular replicative senescence
Parent terms: is a abnormal cellular replicative senescence

Genes whose perturbation gives this phenotype (59):
- Phc2 (polyhomeotic 2): Phc2<tm1Hko>/Phc2<tm1Hko> PMID:21059868
- Cpne7 (copine VII): Cpne7<tm1Parkj>/Cpne7<tm1Parkj> PMID:38105557
- Uimc1 (ubiquitin interaction motif containing 1): Uimc1<tm1.2Amj>/Uimc1<tm1.2Amj> PMID:22896338
- Xrcc6 (X-ray repair cross complementing 6): Xrcc6<tm1Fwa>/Xrcc6<tm1Fwa> PMID:9390689
- Cdc14b (CDC14 cell division cycle 14B): Cdc14b<tm1.2Pzg>/Cdc14b<tm1.2Pzg> PMID:21262768
- Bub1 (BUB1, mitotic checkpoint serine/threonine kinase): Bub1<tm1.1Tvd>/Bub1<tm1.1Tvd> PMID:19117986
- Zcchc17 (zinc finger, CCHC domain containing 17): Zcchc17<tm2Pou>/Zcchc17<tm2Pou> PMID:26721440
- Trim27 (tripartite motif-containing 27): Trim27<Gt(XP0484)Wtsi>/Trim27<Gt(XP0484)Wtsi> PMID:22556269
- Usp4 (ubiquitin specific peptidase 4): Usp4<tm1Xilu>/Usp4<tm1Xilu> PMID:21522127
- Ybx1 (Y box protein 1): Ybx1<tm1Ley>/Ybx1<tm1Ley> PMID:15899865
- Mettl15 (methyltransferase like 15): Mettl15<em1Pvs>/Mettl15<em1Pvs> PMID:35682734
- Trp63 (transformation related protein 63): Trp63<tm2Brd>/Trp63<tm2Brd> PMID:16107615; Trp63<tm3.1Brd>/Trp63<tm3.1Brd> PMID:16107615; Trp63<tm1.1Elrf>/Trp63<tm1.1Elrf> PMID:19570515
- Prmt7 (protein arginine N-methyltransferase 7): Prmt7<tm1.2Rchd>/Prmt7<tm1.2Rchd> PMID:26854227
- Atr (ataxia telangiectasia and Rad3 related): Atr<tm1Ofc>/Atr<tm1Ofc> PMID:19620979
- Brip1 (BRCA1 interacting protein C-terminal helicase 1): Brip1<Gt(RRI409)Byg>/Brip1<Gt(RRI409)Byg> PMID:26637282
- Bmi1 (Bmi1 proto-oncogene, polycomb ring finger): Bmi1<tm1Brn>/Bmi1<tm1Brn> PMID:18366140
- Kdm5a (lysine demethylase 5A): Kdm5a<tm1.1Kael>/Kdm5a<tm1.1Kael> PMID:21788502
- Ppp1r13l (protein phosphatase 1, regulatory subunit 13 like): Ppp1r13l<tm1.1Xlu>/Ppp1r13l<tm1.1Xlu> PMID:21930934
- Pa2g4 (proliferation-associated 2G4): Pa2g4<Gt(OST186047)Lex>/Pa2g4<Gt(OST186047)Lex> PMID:19094237
- Atmin (ATM interactor): Atmin<tm1.1Axbe>/Atmin<tm1.1Axbe> PMID:20889973; Atmin<tm1.1Jhh>/Atmin<tm1.1Jhh> PMID:20975950
- Slx4 (SLX4 structure-specific endonuclease subunit): Slx4<tm1a(EUCOMM)Wtsi>/Slx4<tm1a(EUCOMM)Wtsi> PMID:21240276
- Cul7 (cullin 7): Cul7<tm1Zqp>/Cul7<tm1Zqp> PMID:18498745
- Ggct (gamma-glutamyl cyclotransferase): Ggct<em1.2Smoc>/Ggct<em1.2Smoc> PMID:31400748
- Ncoa4 (nuclear receptor coactivator 4): Ncoa4<tm1Msnt>/Ncoa4<tm1Msnt> PMID:24910095
- Bub1b (BUB1B, mitotic checkpoint serine/threonine kinase): Bub1b<tm2.1Jvd>/Bub1b<+> PMID:23300461; Bub1b<tm1Jvd>/Bub1b<tm3.1Jvd> PMID:31738183; Bub1b<tm1Jvd>/Bub1b<tm1Jvd> PMID:31738183
- Babam2 (BRISC and BRCA1 A complex member 2): Babam2<tm1b(EUCOMM)Wtsi>/Babam2<tm1b(EUCOMM)Wtsi> PMID:27001068
- Gins3 (GINS complex subunit 3): Gins3<em1Pcamp>/Gins3<em1Pcamp> PMID:35603789
- Brca2 (breast cancer 2, early onset): Brca2<tm1Hst>/Brca2<tm2Hst> PMID:12619154
- Mcm9 (minichromosome maintenance 9 homologous recombination repair factor): Mcm9<Gt(XG743)Byg>/Mcm9<Gt(XG743)Byg> PMID:21987787
- Sirt6 (sirtuin 6): Sirt6<tm2.1Cxd>/Sirt6<tm2.1Cxd> PMID:20847051; Sirt6<tm2.2Cxd>/Sirt6<tm2.2Cxd> PMID:20847051
- Zfp277 (zinc finger protein 277): Zfp277<tm1Aiwa>/Zfp277<tm1Aiwa> PMID:20808772
- Ercc6l (excision repair cross-complementing rodent repair deficiency complementation group 6 like): Ercc6l<tm1.2Ajlc>/Y PMID:30232008
- Hat1 (histone aminotransferase 1): Hat1<tm1.1Mrpa>/Hat1<+> PMID:31290578; Hat1<tm1.1Mrpa>/Hat1<tm1.1Mrpa> PMID:31290578
- Cks1b (CDC28 protein kinase 1b): Cks1b<tm1Sir>/Cks1b<tm1Sir> PMID:11463388
- Gnl3 (guanine nucleotide binding protein nucleolar 3): Gnl3<tm1Rylt>/Gnl3<+> PMID:17000763
- Patz1 (POZ (BTB) and AT hook containing zinc finger 1): Patz1<tm1Pchi>/Patz1<tm1Pchi> PMID:22886576
- Skil (SKI-like proto-oncogene): Skil<tm1.1Kluo>/Skil<tm1.1Kluo> PMID:19745809
- Terf1 (telomeric repeat binding factor 1): Terf1<tm2.1Tdl>/Terf1<tm2.1Tdl> PMID:19596237
- Ercc1 (excision repair cross-complementing rodent repair deficiency, complementation group 1): Ercc1<tm1Jhjh>/Ercc1<tm1Jhjh> PMID:17183314
- H3f4 (H3.4 histone, cluster member): H3f4<em1Aha>/H3f4<em1Aha> PMID:39624989
- Cdk5rap2 (CDK5 regulatory subunit associated protein 2): Cdk5rap2<Gt(RRF465)Byg>/Cdk5rap2<Gt(RRF465)Byg> PMID:20627074
- Tert (telomerase reverse transcriptase): Tert<tm2.1Rdp>/Tert<tm2.1Rdp> PMID:21113150
- Brca1 (breast cancer 1, early onset): Brca1<tm2Rjbr>/Brca1<tm2Rjbr> PMID:22034435; Brca1<tm2.1Cxd>/Brca1<tm2.1Cxd> PMID:22034435; Brca1<tm1Bhk>/Brca1<+> PMID:22777348
- Rad9b (RAD9 checkpoint clamp component B): Rad9b<tm1Lieb>/Rad9b<tm1Lieb> PMID:20842695
- Ctc1 (CTS telomere maintenance complex component 1): Ctc1<tm1.1Schg>/Ctc1<tm1.1Schg> PMID:22531781
- Fanci (Fanconi anemia, complementation group I): Fanci<tm1.1Itl>/Fanci<tm1.1Itl> PMID:31219578
- Clpp (caseinolytic mitochondrial matrix peptidase proteolytic subunit): Clpp<Gt(IST11134F10)Tigm>/Clpp<Gt(IST11134F10)Tigm> PMID:23851121; Clpp<Gt(IST13563G11)Tigm>/Clpp<Gt(IST13563G11)Tigm> PMID:23851121
- Sprtn (SprT-like N-terminal domain): Sprtn<tm1Yjm>/Sprtn<tm1Yjm> PMID:25501849
- Eloa (elongin A): Eloa<tm1Aso>/Eloa<tm1Aso> PMID:17170753
- Fxn (frataxin): Fxn<em8Lutzy>/Fxn<em8Lutzy> PMID:32586831
- Prmt6 (protein arginine N-methyltransferase 6): Prmt6<tm1.2Rchd>/Prmt6<tm1.2Rchd> PMID:22904064
- Tpp2 (tripeptidyl peptidase II): Tpp2<tm1.1Gnie>/Tpp2<tm1.1Gnie> PMID:18362329
- Kmt2a (lysine (K)-specific methyltransferase 2A): Kmt2a<tm1.1Mlc>/Kmt2a<tm1.1Mlc> PMID:21670200
- Scmh1 (Scm polycomb group homolog 1): Scmh1<tm1Hko>/Scmh1<tm1Hko> PMID:17215307
- Oga (O-GlcNAcase): Oga<Gt(YTC085)Byg>/Oga<Gt(YTC085)Byg> PMID:22314054
- Ep300 (E1A binding protein p300): Ep300<tm1Dli>/Ep300<tm1Dli> PMID:9590171
- Ewsr1 (Ewing sarcoma breakpoint region 1): Ewsr1<tm1Sblee>/Ewsr1<tm1Sblee> PMID:17415412
- Rtel1 (regulator of telomere elongation helicase 1): Rtel1<tm2.1Hdin>/Rtel1<tm2.1Hdin> PMID:24115439
- Ubc (ubiquitin C): Ubc<tm1Rrk>/Ubc<tm1Rrk> PMID:17491588
